apoptotic nuclear changes (GO:0030262)
Caenorhabditis elegans, WormEnrichr library GO Biological Process 2018

Set type: genes annotated to a Gene Ontology biological process

Genes (12):
- crn-6 (Cell death-related nuclease 6)
- crn-5 (Exosome complex component RRP46 homolog)
- crn-1 (Flap endonuclease 1)
- crn-3 (Exosome complex component 10 homolog)
- cyn-13 (Peptidyl-prolyl cis-trans isomerase;Peptidyl-prolyl cis-trans isomerase E)
- wah-1 (Pyr_redox_2 domain-containing protein)
- crn-7 (Cell-death-related nuclease 7)
- crn-4 (3'-5' exonuclease crn-4)
- crn-2 (Deoxyribonuclease TATDN1)
- cps-6 (Endonuclease G, mitochondrial)
- dcr-1 (Death-promoting deoxyribonuclease)
- nuc-1 (Deoxyribonuclease-2)
